# type ii diabetes mellitus

Organism: Homo sapiens
Source: Harmonizome dataset HPO Gene-Disease Associations
Set type: phenotype
Association: gene-phenotype associations by mapping disease genes to disease phenotypes
Measurement: association by data aggregation

A diabetes mellitus that involves high blood glucose resulting from cells fail to use insulin properly. (Human Disease Ontology, DOID_9352)

Genes (112):
- LRAT (lecithin retinol acyltransferase)
- PRPF8 (pre-mRNA processing factor 8)
- USH2A (usherin)
- MT-TL1 (mitochondrially encoded tRNA leucine 1 (UUA/G))
- BAZ1B (bromodomain adjacent to zinc finger domain 1B)
- HMGA1 (high mobility group AT-hook 1)
- PRPF31 (pre-mRNA processing factor 31)
- CLIP2 (CAP-Gly domain containing linker protein 2)
- LIMK1 (LIM domain kinase 1)
- FBN1 (fibrillin 1)
- AKT2 (AKT serine/threonine kinase 2)
- EIF2AK3 (eukaryotic translation initiation factor 2 alpha kinase 3)
- MT-ND1 (mitochondrially encoded NADH dehydrogenase 1)
- ALMS1 (ALMS1 centrosome and basal body associated protein)
- CRX (cone-rod homeobox)
- FAM161A (FAM161 centrosomal protein A)
- OFD1 (OFD1 centriole and centriolar satellite protein)
- ELN (elastin)
- MT-TH (mitochondrially encoded tRNA histidine)
- MT-TW (mitochondrially encoded tRNA tryptophan)
- KLF11 (KLF transcription factor 11)
- MT-CO1 (mitochondrially encoded cytochrome c oxidase I)
- IDH3B (isocitrate dehydrogenase (NAD(+)) 3 non-catalytic subunit beta)
- HNF4A (hepatocyte nuclear factor 4 alpha)
- RP1 (RP1 axonemal microtubule associated)
- ARL6 (ARF like GTPase 6)
- BLM (BLM RecQ like helicase)
- BEST1 (bestrophin 1)
- SEMA4A (semaphorin 4A)
- PCNT (pericentrin)
- RPGR (retinitis pigmentosa GTPase regulator)
- ROM1 (retinal outer segment membrane protein 1)
- EYS (EGF-like photoreceptor maintenance factor)
- MT-ND5 (mitochondrially encoded NADH dehydrogenase 5)
- PCARE (photoreceptor cilium actin regulator)
- MT-TQ (mitochondrially encoded tRNA glutamine)
- MT-TF (mitochondrially encoded tRNA phenylalanine)
- IMPG2 (interphotoreceptor matrix proteoglycan 2)
- MT-TS1 (mitochondrially encoded tRNA serine 1 (UCN))
- CERKL (CERK like autophagy regulator)
- SAG (S-antigen visual arrestin)
- PRPF4 (pre-mRNA splicing tri-snRNP complex factor PRPF4)
- PRPF6 (pre-mRNA processing factor 6)
- PDX1 (pancreatic and duodenal homeobox 1)
- ALAS2 (5'-aminolevulinate synthase 2)
- SPINK1 (serine peptidase inhibitor Kazal type 1)
- GTF2I (general transcription factor IIi)
- TBL2 (transducin beta like 2)
- CRB1 (crumbs cell polarity complex component 1)
- NR2E3 (nuclear receptor subfamily 2 group E member 3)
- SNRNP200 (small nuclear ribonucleoprotein U5 subunit 200)
- CA4 (carbonic anhydrase 4)
- SLC7A14 (solute carrier family 7 member 14)
- KIZ (kizuna centrosomal protein)
- GCK (glucokinase)
- FSCN2 (fascin actin-bundling protein 2, retinal)
- MT-TS2 (mitochondrially encoded tRNA serine 2 (AGU/C))
- PDE6G (phosphodiesterase 6G)
- RP9 (RP9 pre-mRNA splicing factor)
- GUCA1B (guanylate cyclase activator 1B)
- HNF1B (HNF1 homeobox B)
- MT-ND6 (mitochondrially encoded NADH dehydrogenase 6)
- PTF1A (pancreas associated transcription factor 1a)
- MT-CO2 (mitochondrially encoded cytochrome c oxidase II)
- RDH12 (retinol dehydrogenase 12)
- NEK2 (NIMA related kinase 2)
- ZNF513 (zinc finger protein 513)
- RGR (retinal G protein coupled receptor)
- CNGA1 (cyclic nucleotide gated channel subunit alpha 1)
- RP2 (RP2 activator of ARL3 GTPase)
- TULP1 (TUB like protein 1)
- RHO (rhodopsin)
- RPE65 (retinoid isomerohydrolase RPE65)
- ATM (ATM serine/threonine kinase)
- NDN (necdin, MAGE family member)
- CDHR1 (cadherin related family member 1)
- TOPORS (TOP1 binding arginine/serine rich protein, E3 ubiquitin ligase)
- PRPH2 (peripherin 2)
- DHDDS (dehydrodolichyl diphosphate synthase subunit)
- PRPF3 (pre-mRNA processing factor 3)
- ARL2BP (ARF like GTPase 2 binding protein)
- SPATA7 (spermatogenesis associated 7)
- AR (androgen receptor)
- INSR (insulin receptor)
- PRCD (photoreceptor disc component)
- MERTK (MER proto-oncogene, tyrosine kinase)
- HNF1A (HNF1 homeobox A)
- PAX4 (paired box 4)
- CLRN1 (clarin 1)
- TTC8 (tetratricopeptide repeat domain 8)
- PDE6A (phosphodiesterase 6A)
- RFC2 (replication factor C subunit 2)
- CNGB1 (cyclic nucleotide gated channel subunit beta 1)
- TUB (TUB bipartite transcription factor)
- ABCA4 (ATP binding cassette subfamily A member 4)
- RLBP1 (retinaldehyde binding protein 1)
- GTF2IRD1 (GTF2I repeat domain containing 1)
- IMPDH1 (inosine monophosphate dehydrogenase 1)
- SNRPN (small nuclear ribonucleoprotein polypeptide N)
- LIG4 (DNA ligase 4)
- CFAP418 (cilia and flagella associated protein 418)
- ABCC8 (ATP binding cassette subfamily C member 8)
- PRKAR1A (protein kinase cAMP-dependent type I regulatory subunit alpha)
- PROM1 (prominin 1)
- MT-CO3 (mitochondrially encoded cytochrome c oxidase III)
- MAK (male germ cell associated kinase)
- KLHL7 (kelch like family member 7)
- RBP3 (retinol binding protein 3)
- MT-ND4 (mitochondrially encoded NADH dehydrogenase 4)
- PDE6B (phosphodiesterase 6B)
- NRL (neural retina leucine zipper)
- PLCD1 (phospholipase C delta 1)

Link: http://compbio.charite.de/hpoweb/showterm?id=HP:0005978
